Compound: creatine
Species: Homo sapiens
Database: DSigDB
Evidence: text mining of abstracts

Genes named with it (67):
- ALB (albumin): PMID 22262165, 23566538, 24223946, 24223946, 22871892, 22412224
- AATF (apoptosis antagonizing transcription factor): PMID 21410251, 20223382, 19874395, 24191334, 19833161, 22962555
- GFAP (glial fibrillary acidic protein): PMID 22857981, 21381104, 21842271, 20479889, 20310029, 24534010
- SLC6A8 (solute carrier family 6 member 8): PMID 20409172, 23697594, 23697594, 22281021, 24140398, 20501887
- HBB (hemoglobin subunit beta): PMID 22412224, 22820210, 23112907, 19906425, 24521868, 21519511
- ENO1 (enolase 1): PMID 22857981, 23668330, 23431380, 19913546, 19913546, 21926656
- CYREN (cell cycle regulator of NHEJ): PMID 24685983, 20461191, 22649044, 20574964, 23749943, 23278630
- STXBP1 (syntaxin binding protein 1): PMID 22903159, 21381104, 24635873, 20198343, 20479889, 20479889
- SERPINA5 (serpin family A member 5): PMID 21114454, 24527505, 24326783, 23122801, 23134549, 21076721
- CD4 (CD4 molecule): PMID 22772471, 21181521, 21987241, 21297425, 22849963, 23601496
- ADK (adenosine kinase): PMID 22311600, 21354350, 23277415, 23325497, 20217497, 24916961
- AURKB (aurora kinase B): PMID 22123819, 20471453, 23485810, 23590158, 21220914, 21072743
- HTT (huntingtin): PMID 20619617, 20619617, 24428525, 23284644, 21403395, 20529956
- LDHA (lactate dehydrogenase A): PMID 23828284, 21168723, 23266737, 20498790, 21074228, 22244549
- HEBP1 (heme binding protein 1): PMID 20529956, 23896563, 24291008, 24291008, 24062023
- PVALB (parvalbumin): PMID 21681159, 22504118, 21723272, 21350097, 24201086, 21089167
- PMP2 (peripheral myelin protein 2): PMID 22386224, 24001699, 20140003, 21208763, 21208763, 21509080
- GAMT (guanidinoacetate N-methyltransferase): PMID 20409172, 19879361, 21140503, 23427185, 23660394, 21390529
- GP6 (glycoprotein VI platelet): PMID 21333514, 21333514, 20071043, 20122713, 20122713
- CSF2 (colony stimulating factor 2): PMID 20501887, 22714729, 19749224, 23370056, 19926450, 23564115
- ATP8A2 (ATPase phospholipid transporting 8A2): PMID 23743031, 21075117, 21212263, 21553257, 21553504, 22307408
- ACKR5 (atypical chemokine receptor 5): PMID 24315152, 20093528, 21246320, 23364255, 23364255, 21302491
- ACE (angiotensin I converting enzyme): PMID 21859496, 24829966, 22538307, 21154353, 21795992
- OPTN (optineurin): PMID 23357301, 24595228, 23028598, 21246320, 21698512, 21029686
- INS (insulin): PMID 23439427, 22223365, 21792527, 22986417, 23174640, 20035494
- TNF (tumor necrosis factor): PMID 23089051, 24757294, 23692992, 20481316, 20481316, 23357301
- IGLL2P (immunoglobulin lambda like polypeptide 2, pseudogene): PMID 21249385, 21349338, 23292856, 23466689, 20361292
- MTR (5-methyltetrahydrofolate-homocysteine methyltransferase): PMID 23550954, 22196862, 21847666, 20520825, 22730142, 23428956
- WDTC1 (WD and tetratricopeptide repeats 1): PMID 23743031, 21212263, 20007521, 23625835, 20211306, 21426302
- APRT (adenine phosphoribosyltransferase): PMID 20976067, 23556477, 23321384, 20830293, 24705537
- IGLL3P (immunoglobulin lambda like polypeptide 3, pseudogene): PMID 24781031, 20156347, 22726625, 22210349, 23493899, 23155614
- DDR2 (discoidin domain receptor tyrosine kinase 2): PMID 19204062, 21648325, 22864465, 19423614, 20032515, 23352985
- IGFBP1 (insulin like growth factor binding protein 1): PMID 22252354, 22612070, 24760587, 22440103, 20205771, 20471889
- TRAPPC9 (trafficking protein particle complex subunit 9): PMID 20538154, 23137502, 22808022, 24047691, 23443810, 21955813
- BTK (Bruton tyrosine kinase): PMID 20409172, 22080216, 19879361, 20228419, 20228419, 23427185
- HK1 (hexokinase 1): PMID 21190724, 23280606, 22511463, 23692895, 21124007, 21403395
- GCG (glucagon): PMID 25020569, 20471453, 21429726, 23982489, 21154353, 24041927
- SLC25A20 (solute carrier family 25 member 20): PMID 23430365, 23111782, 24395642, 22453931, 21955813, 22398130
- ACOX2 (acyl-CoA oxidase 2): PMID 24356107, 21426302, 24502060, 20198343, 21029686
- EPHB2 (EPH receptor B2): PMID 20529589, 19693689, 23590158, 24324809, 23200898
- APP (amyloid beta precursor protein): PMID 20851115, 22921837, 22760762, 22828014, 20391626, 20398713
- TUBE1 (tubulin epsilon 1): PMID 21816155, 21872567, 24502060, 22244843, 21846472
- DIANPH: PMID 20481316, 22180072, 23443810, 21228107, 20510896, 22261714
- CYCS (cytochrome c, somatic): PMID 20818071, 24077325, 25020569, 24217272, 21640166, 21059434
- USO1 (USO1 vesicle transport factor): PMID 20864319, 20979657, 23940096, 21156273, 23969973, 19913064
- PLXNA3 (plexin A3): PMID 23164647, 22691668, 24568653, 22080314, 20609257, 21512399
- PPARG (peroxisome proliferator activated receptor gamma): PMID 21320264, 20529956, 25020827, 20307515, 21072743
- GPX1 (glutathione peroxidase 1): PMID 21506500, 21378372, 23700796, 21975080, 22033422, 21469598
- IL6 (interleukin 6): PMID 23646243, 23681911, 23493183, 23269534, 23947690, 24757294
- MAPK3 (mitogen-activated protein kinase 3): PMID 23399703, 24722354, 20529589, 19693689, 23200898, 23200898
- HMOX1 (heme oxygenase 1): PMID 21497776, 23641512, 24291008, 24291008, 24658657, 24658657
- BCL2 (BCL2 apoptosis regulator): PMID 24501701, 21320264, 24742623, 21600015, 21161433, 19912162
- SLC7A1 (solute carrier family 7 member 1): PMID 22415102, 24655435, 21144717, 21506500, 24894529, 23700796
- PRCP (prolylcarboxypeptidase): PMID 22350406, 20007521, 23115323, 21816155, 21789565, 21872567
- GCK (glucokinase): PMID 20421147, 20615624, 20956477, 23940096, 20471453
- SLC17A5 (solute carrier family 17 member 5): PMID 24484196, 24325116, 24941835, 24170981, 20303175, 21322952
- HSD11B1 (hydroxysteroid 11-beta dehydrogenase 1): PMID 21744874, 24170981, 21429726, 23512296, 21584308, 23543441
- SOD1 (superoxide dismutase 1): PMID 19242831, 24769125, 21940617, 21143004, 20121101, 21600015
- MMP2 (matrix metallopeptidase 2): PMID 22335163, 22334795, 22334795, 22261714, 22261714, 20669350
- CASP3 (caspase 3): PMID 23171224, 24757294, 19745773, 23246461, 24722354, 21640166
- GGT2P (gamma-glutamyltransferase 2, pseudogene): PMID 24484196, 20338691, 22107801, 24139762, 21727065
- MPO (myeloperoxidase): PMID 23452796, 23021916, 22154903, 19745773, 22424429, 21962261
- AZIN1 (antizyme inhibitor 1): PMID 20549770, 24706330, 22246492, 23134827, 22083562, 22182647
- ATP1B1 (ATPase Na+/K+ transporting subunit beta 1): PMID 21426302, 23792673, 21170421, 20032515, 21793309, 21698512
- REG3A (regenerating family member 3 alpha): PMID 21250398, 22958401, 24200581, 21803905, 21793309
- REXO1L1P (REXO1 like 1, pseudogene): PMID 21620039, 22453931, 20146931, 21062537, 21958876, 20196927
- IL10 (interleukin 10): PMID 22820210, 22036523, 23357301, 23668330, 24055715, 19878357
